GO term: CST complex
Organism: Gallus gallus
Source: Gene Ontology annotations
Aspect: cellular component
Evidence codes: IBA biological aspect of ancestor; IEA electronic annotation
A complex formed by the association of Cdc13 (CTC1 in mammals) with Stn1 in yeast (OBFC1 in mammals) and Ten1 protein (also TEN1 in mammals) with single-stranded telomeric DNA. The CST complex plays a role in telomere protection.
Identifier: GO:1990879
Parent terms: is a nuclear telomere cap complex

Genes annotated directly (3):
- TEN1 (TEN1 CST complex subunit): part of, IEA; IBA
- CTC1 (CTS telomere maintenance complex component 1): part of, IBA
- STN1 (STN1, CST complex subunit): part of, IEA; IBA
